Organism: Homo sapiens
Source: Harmonizome dataset Pathway Commons Protein-Protein Interactions
Set type: interacting protein
Association: protein-protein associations from low-throughput or high-throughput protein-protein interaction data
Measurement: association by data aggregation

Genes (31):
ACAT1, ALDH1B1, ATP5PB, CEP76, COX5A, CYCS, MAGEA1, MAGEA4, MDM2, MYL12A, NDUFB11, NDUFB8, NDUFS4, NRF1, RPL11, RPL14, RPL23, RPL6, RPS10, RPS16, RPS2, SDHA, SLC25A17, TAF1, TIMM10,
UBC, UQCR10, UQCRC1, UQCRC2, UQCRFS1, UQCRQ

Gene list: UQCRB
ubiquinol-cytochrome c reductase binding protein. This gene encodes a subunit of the ubiquinol-cytochrome c oxidoreductase complex, which consists of one mitochondrial-encoded and 10 nuclear-encoded subunits. The protein encoded by this gene binds ubiquinone and participates in the transfer of electrons when ubiquinone is bound. This protein plays an important role in hypoxia-induced angiogenesis through mitochondrial reactive oxygen species-mediated signaling. Mutations in this gene are associated with mitochondrial complex III deficiency. Alternatively spliced transcript variants have been found for this gene. Related pseudogenes have been identified on chromosomes 1, 5 and X. [provided by RefSeq, Dec 2011] (NCBI Entrez Gene Database, 7381)
Link: http://www.ncbi.nlm.nih.gov/gene/7381
